Organism: Drosophila melanogaster
Source: Alliance of Genome Resources disease annotations
Evidence codes: IEA electronic annotation

Associated genes (1):
- hh (hedgehog): implicated via orthology, IEA based on IHH (Hsa)

Disease: acrocapitofemoral dysplasia
An osteochondrodysplasia characterized by postnatal-onset disproportionate short stature, relatively large head, narrow thorax, lumbar lordosis, short limbs, and brachydactyly with small broad nails and that has material basis in homozygous mutation in the Indian hedgehog homolog (IHH) gene on chromosome 2q35.
Identifier: DOID:0050604
Synonyms: ACFD
Parent terms: is a brachydactyly; is a autosomal recessive disease; is a osteochondrodysplasia; is a Growth Disorders
